Organism: Homo sapiens
Source: Probes & Drugs

Targets (5):
- KCNH2 (potassium voltage-gated channel subfamily H member 2): biochemical pActivity 4.89
- KIT (KIT proto-oncogene, receptor tyrosine kinase): biochemical pActivity 5.8
- MAPK11 (mitogen-activated protein kinase 11): biochemical pActivity 8.74
- MAPK14 (mitogen-activated protein kinase 14): biochemical pActivity 9.4
- PDGFRB (platelet derived growth factor receptor beta): biochemical pActivity 6.08

Compound: PD082125
